negative regulation of chaperone-mediated autophagy
Homo sapiens, Gene Ontology annotations

Any process that stops, prevents or reduces the frequency, rate or extent of chaperone-mediated autophagy.

Identifier: GO:1904715
Synonyms: down regulation of chaperone-mediated autophagy; down-regulation of chaperone-mediated autophagy; downregulation of chaperone-mediated autophagy
Parent terms: is a negative regulation of autophagy; is a negative regulation of protein catabolic process; is a regulation of chaperone-mediated autophagy
Regulates: negatively regulates chaperone-mediated autophagy
Aspect: biological process
Evidence codes: IDA direct assay; IEA electronic annotation; IGI genetic interaction; IMP mutant phenotype

Genes annotated directly (3):
- CTSA (cathepsin A): involved in, IGI with CTSA PMID:12505983; IEA
- SNCA (synuclein alpha): involved in, IMP (occurs in dopaminergic neuron) PMID:20697033
- SNRNP70 (small nuclear ribonucleoprotein U1 subunit 70): involved in, IDA PMID:25719862
